# 17145885-SuppTable2

Organism: Homo sapiens
Source: Harmonizome dataset GeneSigDB Published Gene Signatures
Set type: PubMedID
Association: gene-PubMedID associations by PubMedID of publication reporting gene signature
Measurement: association by data aggregation

Genes (250):
ABCE1, ACOX2, ADORA2B, AREG, ASF1B, ASPM, ATAD2, AURKA, AURKB, AXL, BARD1, BIRC5, BLM, BRCA1, BUB1, BUB1B, CARD10, CCNA2, CCNB1, CCND1, CCND3, CCNE2, CCNF, CDC20, CDC25A,
CDC42EP1, CDC45, CDC6, CDCA3, CDCA4, CDCA8, CDK1, CDK2, CDKN3, CDT1, CENPA, CENPM, CENPN, CENPU, CEP55, CHAF1A, CKLF, CKS1B, CKS2, CMC2, CSE1L, CTPS1, CX3CL1, DBF4, DCBLD2,
DDX39A, DEPDC1, DHFR, DKK1, DLGAP5, DNAJC9, DONSON, DSCC1, DSN1, DTL, DUSP4, DUSP5, DUSP6, DUT, E2F1, E2F8, ECT2, EEF1E1, ELL2, ENO2, ERCC6L, EREG, ESPL1, ETV1, ETV5,
EXO1, EXOSC8, EZH2, FABP5P11, FAM111A, FAM216A, FAM86B1, FANCI, FEN1, FOSL1, G0S2, GALNT10, GINS1, GINS2, GINS3, GJB3, GMNN, GPSM2, GTSE1, H2AX, H2AZ1, H4C3, HAT1, HAUS7, HELLS,
HJURP, HMGA2, HMGB2, HMMR, HNRNPDL, HSPA14, IER3, IL11, ITGA6, KIF11, KIF14, KIF15, KIF23, KIF2C, KIF4A, KPNA2, LMNB1, LMNB2, MAD2L1, MAFF, MCM10, MCM2, MCM3, MCM4, MCM5,
MCM6, MCM7, MELK, MET, MIR106B, MKI67, MSH2, MSH6, MYBL1, MYBL2, NAA15, NCAPD3, NCAPG, NCAPG2, NCAPH, NDC80, NEK2, NEMP1, NETO2, NME1-NME2, NOC3L, NOLC1, NOP56, NRG1, NT5E,
NUDT15, NUSAP1, OASL, ODC1, ORC1, ORC6, PA2G4, PAICS, PARP2, PBK, PCNA, PHLDA1, PHLDA2, PIMREG, PKMYT1, PLK1, PLK4, PNN, POLA1, POLA2, POLE2, POLR2D, POLR3K, PPIF, PRC1,
PRIM1, PRPS1, PSAT1, PSMC3IP, PSRC1, PUS7, RACGAP1, RAD51, RAD51AP1, RAD54B, RANGAP1, RFC2, RFC3, RFC4, RFC5, RFWD3, RMI1, RNASEH2A, RRM1, RRM2, RRP15, SHCBP1, SLC20A1, SLC29A1, SLC43A3,
SLCO4A1, SMC2, SMC4, SNRPA1, SNRPD1, SOX9, SPAG5, SPC25, SPDL1, SPHK1, SPRED2, SRM, SRSF7, STC1, STEAP1, STIL, TCN1, TCOF1, TEX30, TFDP1, TFPI2, TGFA, TIMELESS, TIPIN, TK1,
TMEM158, TMPO, TNFRSF12A, TNFRSF6B, TOP2A, TPX2, TRIP13, TTK, TUBA1A, TUBB, TUBB2A, TUBB4B, TUBB6, TUBG1, TYMS, UBE2C, UCK2, UNG, UPP1, USP1, VRK1, WWTR1, ZC3HAV1, ZWILCH, ZWINT

Study: PMID:17145885
Link: http://genesigdb.org/genesigdb/signaturedetail.jsp?signatureId=17145885-SuppTable2
